Persistent patent ductus venosus
Homo sapiens, Human Phenotype Ontology gene annotations

Persistence of blood flow through the ductus venosus for longer than the normal time after birth.

Identifier: HP:0012021
Parent terms: is a Abnormal fetal cardiovascular physiology

Genes with this phenotype in their diseases (1):
- SOX17 (SRY-box transcription factor 17): primary pulmonary hypertension 7 (OMIM:621248, 1/7)
